beta-alanine biosynthetic process
Saccharomyces cerevisiae S288C, Gene Ontology annotations

The chemical reactions and pathways resulting in the formation of beta-alanine (3-aminopropanoic acid), an achiral amino acid and an isomer of alanine. It occurs free (e.g. in brain) and in combination (e.g. in pantothenate) but it is not a constituent of proteins.

Identifier: GO:0019483
Synonyms: beta-alanine anabolism; beta-alanine biosynthesis; beta-alanine formation; beta-alanine synthesis
Parent terms: is a amino acid biosynthetic process; is a non-proteinogenic amino acid biosynthetic process
Aspect: biological process
Evidence codes: IMP mutant phenotype; RCA reviewed computational analysis

Genes annotated directly (3):
- ALD2 (aldehyde dehydrogenase (NAD(+)) ALD2): involved in, IMP PMID:12586697; RCA
- ALD3 (aldehyde dehydrogenase (NAD(+)) ALD3): involved in, IMP PMID:12586697; RCA
- FMS1 (polyamine oxidase): involved in, RCA
